preferences
Homo sapiens, Harmonizome dataset GeneRIF Biological Term Annotations

Set type: biological term
Association: gene-biological term associations from literature-supported statements describing functions of genes
Measurement: association by literature curation

Genes (52):
- GALNT1 (polypeptide N-acetylgalactosaminyltransferase 1)
- NOTCH3 (notch receptor 3)
- NCK2 (NCK adaptor protein 2)
- GALNT10 (polypeptide N-acetylgalactosaminyltransferase 10)
- FAP (fibroblast activation protein alpha)
- CLK1 (CDC like kinase 1)
- OR7D4 (olfactory receptor family 7 subfamily D member 4)
- UBA1 (ubiquitin like modifier activating enzyme 1)
- LALBA (lactalbumin alpha)
- HIPK2 (homeodomain interacting protein kinase 2)
- FCGR3B (Fc gamma receptor IIIb)
- UNG (uracil DNA glycosylase)
- ALKBH2 (alkB homolog 2, alpha-ketoglutarate dependent dioxygenase)
- SRSF1 (serine and arginine rich splicing factor 1)
- DCUN1D1 (defective in cullin neddylation 1 domain containing 1)
- APOBEC3G (apolipoprotein B mRNA editing enzyme catalytic subunit 3G)
- HLA-DRB3 (major histocompatibility complex, class II, DR beta 3)
- APOBEC3F (apolipoprotein B mRNA editing enzyme catalytic subunit 3F)
- HTR2C (5-hydroxytryptamine receptor 2C)
- NOTCH4 (notch receptor 4)
- TSHR (thyroid stimulating hormone receptor)
- RGS6 (regulator of G protein signaling 6)
- CFTR (CF transmembrane conductance regulator)
- UBA6 (ubiquitin like modifier activating enzyme 6)
- GOPC (golgi associated PDZ and coiled-coil motif containing)
- TAS2R38 (taste 2 receptor member 38)
- NR1I2 (nuclear receptor subfamily 1 group I member 2)
- BRCA1 (BRCA1 DNA repair associated)
- SRPK1 (SRSF protein kinase 1)
- SENP2 (SUMO specific peptidase 2)
- GZMB (granzyme B)
- C1GALT1 (core 1 synthase, glycoprotein-N-acetylgalactosamine 3-beta-galactosyltransferase 1)
- GALNT2 (polypeptide N-acetylgalactosaminyltransferase 2)
- UBE2M (ubiquitin conjugating enzyme E2 M)
- MMP12 (matrix metallopeptidase 12)
- CDK1 (cyclin dependent kinase 1)
- NOTCH2 (notch receptor 2)
- CES2 (carboxylesterase 2)
- ADAM17 (ADAM metallopeptidase domain 17)
- ATRIP (ATR interacting protein)
- ADAM10 (ADAM metallopeptidase domain 10)
- SMUG1 (single-strand-selective monofunctional uracil-DNA glycosylase 1)
- IAPP (islet amyloid polypeptide)
- CES1 (carboxylesterase 1)
- H2AZ1 (H2A.Z variant histone 1)
- BRAT1 (BRCA1 associated ATM activator 1)
- UBE2F (ubiquitin conjugating enzyme E2 F (putative))
- PREP (prolyl endopeptidase)
- MAML1 (mastermind like transcriptional coactivator 1)
- NOTCH1 (notch receptor 1)
- ALKBH3 (alkB homolog 3, alpha-ketoglutarate dependent dioxygenase)
- ERAP1 (endoplasmic reticulum aminopeptidase 1)
